RNA stem-loop binding
Homo sapiens, Harmonizome dataset GO Molecular Function Annotations 2025

Interacting selectively and non-covalently with a stem-loop in an RNA molecule. An RNA stem-loop is a secondary RNA structure consisting of a double-stranded RNA (dsRNA) stem and a terminal loop. (Gene Ontology, GO_0035613)

Link: http://amigo.geneontology.org/amigo/term/GO:0035613
Set type: molecular function
Association: gene-molecular function associations from curated gene annotations
Measurement: association by literature curation

Genes (13):
ZC3H12A, FMR1, EPRS1, MYH10, DDX3X, DDX56, DHX9, RC3H1, CSDE1, METTL16, CPEB3, LARP6, RC3H2
